Erlotinib
Homo sapiens, DSigDB

Evidence: PubChem bioassay activity

Targets (12):
- NR3C1 (nuclear receptor subfamily 3 group C member 1): Ratio Potency (uM) 20.5113 uM
- SLK (STE20 like kinase)
- YES1 (YES proto-oncogene 1, Src family tyrosine kinase): Potency 0.9723 uM
- EGFR (epidermal growth factor receptor): Potency 0.0008 uM; Potency 0.0009 uM; EGFR IC50 0.001 uM; None 0.35 uM
- CYP19A1 (cytochrome P450 family 19 subfamily A member 1): Potency 18.8336 uM
- AR (androgen receptor): Potency 21.1317 uM
- JAK2 (Janus kinase 2): irf1 Inhibition [HEL cells] (IC50) 0.835 uM
- NFE2L2 (NFE2 like bZIP transcription factor 2): Ratio Potency (uM) 2.37083 uM
- TDP1 (tyrosyl-DNA phosphodiesterase 1): Potency 13.3359 uM
- CLK4 (CDC like kinase 4): Potency 20.6665 uM
- GAK (cyclin G associated kinase): 3.1 uM
- AHR (aryl hydrocarbon receptor): AhR Potency (uM) 1.88336 uM; Potency 2.6603 uM
